Organism: Homo sapiens
Source: miEAA, NPInter mature

microRNAs (36):
hsa-miR-1323, hsa-miR-374b-3p, hsa-miR-548l, hsa-miR-582-3p, hsa-miR-34a-3p, hsa-miR-374a-3p, hsa-miR-3159, hsa-miR-579-3p, hsa-miR-411-3p, hsa-miR-3192-5p, hsa-miR-369-3p, hsa-miR-409-5p, hsa-miR-3117-3p, hsa-miR-548m, hsa-miR-548a-3p, hsa-miR-500a-3p, hsa-miR-548o-3p, hsa-miR-759, hsa-miR-3128, hsa-miR-1298-5p, hsa-miR-3162-5p, hsa-miR-630, hsa-miR-4328, hsa-miR-655-3p, hsa-miR-132-3p,
hsa-miR-548f-3p, hsa-miR-101-3p, hsa-miR-548n, hsa-miR-545-3p, hsa-miR-4282, hsa-miR-361-3p, hsa-miR-1248, hsa-miR-212-3p, hsa-miR-548e-3p, hsa-miR-410-3p, hsa-miR-605-5p

microRNA set: PIGK
